response to heat
Aspergillus nidulans FGSC A4, Gene Ontology annotations

Any process that results in a change in state or activity of a cell or an organism (in terms of movement, secretion, enzyme production, gene expression, etc.) as a result of a heat stimulus, a temperature stimulus above the optimal temperature for that organism.

Identifier: GO:0009408
Parent terms: is a response to stress; is a response to temperature stimulus
Child terms with annotated genes: heat acclimation (1); cellular response to heat (23)
Aspect: biological process
Evidence codes: IEA electronic annotation

Genes annotated directly: involved in, IEA (6):
AN10778, ANIA_01282, ANIA_02731, ANIA_06170, bimG, get3

Further genes annotated to more specific terms (22):
tpsA, ANIA_01238, sskA, catA, ANIA_07892, ANIA_00858, ANIA_02238, orlA, atfA, nctB, hulA, ANIA_08639, ANIA_05781, ANIA_05324, hsp90, hsp30, katG, ANIA_05912, rgsA, hsp78, ANIA_03555, treB
